Organism: Homo sapiens
Source: GenCC gene-disease validity submissions

Genes (1):
- COX20 (cytochrome c oxidase assembly factor COX20): strong (autosomal recessive, Ambry Genetics); strong (autosomal recessive, Labcorp Genetics (formerly Invitae)) PMID:391839 PMID:411948

Disease: mitochondrial complex IV deficiency, nuclear type 11
Identifier: MONDO:0033645
